Organism: Homo sapiens
Source: Enrichr library PFOCR Pathways 2023
Set type: genes read from a pathway figure of a published paper
Resource: https://pfocr.wikipathways.org/

Genes (12):
- CDKN1A (cyclin dependent kinase inhibitor 1A)
- COL1A1 (collagen type I alpha 1 chain)
- E2F1 (E2F transcription factor 1)
- EIF4E (eukaryotic translation initiation factor 4E)
- MLST8 (MTOR associated protein MLST8)
- MTOR (mechanistic target of rapamycin kinase)
- RHEB (Ras homolog, mTORC1 binding)
- RPTOR (regulatory associated protein of MTOR complex 1)
- TOPBP1 (DNA topoisomerase II binding protein 1)
- TSC1 (TSC complex subunit 1)
- TSC2 (TSC complex subunit 2)
- VEGFA (vascular endothelial growth factor A)

Gene set: PMC7945298 F9
Study: PMC7945298
